Pbx-1
Homo sapiens, Harmonizome dataset MotifMap Predicted Transcription Factor Targets

Set type: transcription factor
Association: target gene-transcription factor associations predicted using known transcription factor binding site motifs
Measurement: association by computational motif search

Genes (20):
BMP5, TXNRD2, RBFOX1, ZNF503-AS1, POLR3GL, MIR301A, TMEM88, MKLN1, RAPGEF4, DUSP11, EWSR1, ZNF536, MAPKAP1, MYBPC1, PGK1, SOX2-OT, NOG, MIR548M, RFX4, SP8
